# AKAP8 (A-kinase anchoring protein 8)

Organism: Homo sapiens
Source: ChEA3 tissue library, hematopoietic
Content: genes co-expressed with the factor in samples of this tissue

Co-expressed genes (300):
SEPHS1P7, BAK1P2, AC008834.2, KB-1592A4.16, AC005838.2, GLYAT, RP11-168J18.6, NAT14, ARRDC2, RP3-477M7.5, AP000435.3, UBE2Q2P6, RP11-351N4.4, LAIR2, RP11-1100L3.4, ARL4C, TRBV28, DGAT2L7P, PRSS3P3, ASS1P4, AC243734.1, OR1A2, RP11-421E17.4, RP11-402G3.3, ATP5F1AP8,
SCT, ACOX3, IPO8P1, AC069282.6, RP3-365I19.2, ZNF142, SEPHS1P4, NSMCE3, LTK, CTD-2666L21.1, RP1-13D10.5, SPATA1, CFAP73, NT5DC4, CERK, HMGB1P3, VTN, TRIM11, SRF, BCKDK, RP11-764I5.1, RP11-262D11.2, GLE1, REEP2, CFL1P3,
BCL3, SEPHS1, RP11-343C2.9, RP11-96C23.11, TEKT3, NDRG2, ABCF3, AC018865.5, BAK1P1, PPIAP24, SLAMF6P1, RP5-994D16.12, PTGR3, OR10A6, ATP5F1AP7, HSFY4P, SMIM31, LILRA6, AC254952.1, DGKZP1, CEMP1, RIT1, ZFC3H1, RPL21P132, AF224669.3,
UBE2L2, RPS27P22, UBA52P6, AC066692.3, RP11-159H10.1, HMGB3P10, ULK3, KCNN3, SH3RF1, RP11-172C16.4, CTD-2561J22.2, AP000357.4, RP11-829H16.1, BRD7P1, RP11-733D4.2, PCBP2P3, ENC1, RARRES2P5, RPL34P23, TTL, MMS22L, RP11-109L13.1, AC005033.6, DLGAP4, B4GAT1,
KDM2B, RP11-157E21.3, RP11-776A13.4, RP11-441A11.1, RP4-551E13.2, GLYATL3, KCTD9P6, TPI1P3, PTCD2P2, RP11-662I13.1, OR11N1P, OR2BH1P, CHRNA7, PUM3, RP11-452K20.1, ASS1P11, RP11-78F17.3, GXYLT1P3, ADAM3A, ASTN1, AC012497.2, RPL32P35, RPL23AP28, RP11-10A2.1, PIGC,
UBE2L4, SPCS2P1, RP11-592P9.3, DBIP1, RP1-232L24.1, CYCSP35, RP11-497H16.8, TRAV2, IFNLR1, CABLES2, MTND6P13, RP1-149A16.16, AC062016.1, EPM2A, IVL, RP11-120J4.1, DSCAM, SEPHS1P1, NIPSNAP2, PPIAP32, GNAT3, POTEB3, RP13-685P2.8, ID2, PYHIN1,
SLAMF6, BMPER, NDUFB10P1, GARIN3, RUBCNL, ATP5F1AP1, NAF1, SLC16A6, EIF4ENIF1, RP4-560B9.4, CTD-2195M18.2, AC078899.1, HSPA8P7, RP11-788M5.3, ZNF606, HROB, ZSCAN5DP, JOSD1, PABPC1P2, DUSP4, CHP2, TEN1, OR6R2P, SLC23A2, RP11-568J23.1,
USP39, PAGE3, PSMD10P3, PGAM4, AK3P3, ARPC5L, RP11-347H15.3, RREB1, BTD, MT-CYB, SHCBP1, MTCYBP9, DVL2, SIAH1P1, CHRNA10, AC008694.3, SEPTIN7P4, RDH10, KCNIP4, AC002400.1, CRYBG1, DENND2C, CIAO2B, RP11-115D7.3, MTCYBP4,
SMPD3, AHCYP4, ATP5F1EP1, WDFY1, RP11-548K12.6, MEN1, XXBAC-B562F10.12, UBE2F, RP11-113A11.3, RP11-164C12.1, SUMO4, DAZAP1, COX6CP17, RPL7P21, AC139143.2, CTD-2542C24.14, POTEB2, DPPA3P2, LYSMD3, VN1R71P, GMPSP1, MIPEPP3, TAS2R2, PRPF3, ACACA,
HNRNPA1P65, PTMAP3, AC009948.7, FBP1, MTMR9, CYP11A1, FOXK2, RP11-157E21.2, WDR64, CTD-2562G15.2, RPL21P24, RP5-866L20.2, USHBP1, AJAP1, RP11-64D22.5, KCND1, CIB2, HJURP, SEPHS1P6, CH507-9B2.9, MMP17, ADAMTS8, RP11-572M11.2, RP11-157L3.10, RPL7AP31,
FASTKD2, SYN3, ADAMTSL5, AP003068.18, CCNL2, EXD3, AC017104.4, RP11-172F4.2, AC111155.1, MTATP8P1, GLYATL1P2, MTHFR, HNRNPA3P1, CTD-2012B7.1, ZNF577, AP000347.2, HMGB1P46, SMIM3, CILP, AC083863.5, QTMAN, GGT2P, FSHB, BCL2L2-PABPN1, RP11-461G12.2,
CLEC10A, RP11-600G3.1, AC093106.6, CST11, RP11-272G22.1, CT476828.1, CT476828.10, CT476828.12, CT476828.13, CT476828.14, CT476828.16, CT476828.17, CT476828.18, CT476828.19, CT476828.2, CT476828.23, CT476828.24, CT476828.25, CT476828.3, CT476828.4, CT476828.6, CT476828.9, RP11-93K22.7, TRIM73, AC006133.7
